GO term: negative regulation of protein kinase activity by regulation of protein phosphorylation
Species: Homo sapiens
Database: Gene Ontology annotations
Description: The stopping, prevention, or reduction in frequency, rate or extent of protein kinase activity as a result of regulating the phosphorylation status of that protein kinase.
Identifier: GO:0044387
Parent terms: is a negative regulation of protein kinase activity
Aspect: biological process
Evidence codes: IDA direct assay; IMP mutant phenotype

Genes annotated directly (3):
- ADARB1 (adenosine deaminase RNA specific B1): involved in, IDA PMID:21289159
- CDK5RAP3 (CDK5 regulatory subunit associated protein 3): involved in, IMP PMID:21283629
- CORO1C (coronin 1C): involved in, IMP (occurs in intestinal epithelial cell; has input PTK2) PMID:19913511
